Gene list: PMC2268669-1471-2148-8-42.nxml--CLR Designation DCLK3
Species: Homo sapiens
Database: Enrichr library Rummagene kinases
Study: PMC2268669
Set type: gene sets mined from supplementary tables of open-access papers
Resource: https://rummagene.com/

Genes (17):
- NLRP10 (NLR family pyrin domain containing 10)
- NLRP1 (NLR family pyrin domain containing 1)
- NLRC4 (NLR family CARD domain containing 4)
- NLRP12 (NLR family pyrin domain containing 12)
- NLRP14 (NLR family pyrin domain containing 14)
- NLRP2 (NLR family pyrin domain containing 2)
- NLRP5 (NLR family pyrin domain containing 5)
- NLRP9 (NLR family pyrin domain containing 9)
- NOD1 (nucleotide binding oligomerization domain containing 1)
- NLRP4 (NLR family pyrin domain containing 4)
- NLRX1 (NLR family member X1)
- NLRP6 (NLR family pyrin domain containing 6)
- NLRC3 (NLR family CARD domain containing 3)
- NOD2 (nucleotide binding oligomerization domain containing 2)
- NLRC5 (NLR family CARD domain containing 5)
- NLRP7 (NLR family pyrin domain containing 7)
- NLRP3 (NLR family pyrin domain containing 3)
